Organism: Gallus gallus
Source: Gene Ontology annotations
Aspect: biological process
Evidence codes: IBA biological aspect of ancestor; IEA electronic annotation

Genes annotated directly (4):
- ACD (adrenocortical dysplasia homolog): involved in, IBA
- TERF2 (telomeric repeat binding factor 2): involved in, IBA
- TNKS (tankyrase): involved in, IBA; IEA
- TNKS2 (tankyrase 2): involved in, IBA; IEA

Genes annotated directly: involved in, IEA (6):
TPP1 ATRX A0A8V0XUV6 XRCC5 PINX1 ATR

GO term: protein localization to chromosome, telomeric region
Any process in which a protein is transported to, or maintained at, the telomeric region of a chromosome.
Identifier: GO:0070198
Synonyms: protein localisation to chromosome, telomeric region; protein localization to telomere
Parent terms: is a protein localization to chromosome
